DEFB1
Homo sapiens, miEAA, NPInter mature

microRNAs (12):
- hsa-miR-1206
- hsa-miR-1237-3p
- hsa-miR-148a-3p
- hsa-miR-205-3p
- hsa-miR-3163
- hsa-miR-3182
- hsa-miR-3193
- hsa-miR-340-3p
- hsa-miR-544a
- hsa-miR-561-3p
- hsa-miR-579-3p
- hsa-miR-668-3p
